# neurodevelopmental disorder with ataxia and brain abnormalities

Organism: Homo sapiens
Source: Alliance of Genome Resources disease annotations
Evidence codes: IAGP association of genotype and phenotype

A mitochondrial metabolism disease characterized by developmental delay, microcephaly, facial dysmorphism, epilepsy, spasticity, cerebellar ataxia and nystagmus, sensorineural hearing loss, optic atrophy, and bulbar dysfunction with neonatal/infantile onset that has material basis in homozygous mutation in the PTPMT1 gene on chromosome 11p11.

Associated genes (1):
- PTPMT1 (protein tyrosine phosphatase mitochondrial 1): implicated, IAGP

Identifier: DOID:0070808
Synonyms: NEDAXBA
Parent terms: is a autosomal recessive disease; is a microcephaly; is a epilepsy; is a mitochondrial metabolism disease; is a Facies; is a Neurodevelopmental Disorders; is a Ataxia
